# rno-miR-412-3p

Organism: Rattus norvegicus
Source: miRDB v6.0
Method: targets predicted by MirTarget, scored from 50 to 100; a score above 80 is most likely real

Predicted targets, score 80 to 90 (19):
- Usp46 (ubiquitin specific peptidase 46)
- Dnajc27 (DnaJ heat shock protein family (Hsp40) member C27)
- Wasl (WASP like actin nucleation promoting factor)
- Nfatc3 (nuclear factor of activated T-cells 3)
- Gpsm2 (G-protein signaling modulator 2)
- Katnbl1 (katanin regulatory subunit B1 like 1)
- Pde11a (phosphodiesterase 11A)
- Rabgef1 (RAB guanine nucleotide exchange factor 1)
- Srsf2 (serine and arginine rich splicing factor 2)
- Luc7l3 (LUC7 pre-mRNA splicing factor like 3)
- Snx16 (sorting nexin 16)
- Tex26 (testis expressed 26)
- Sst (somatostatin)
- Adh6 (alcohol dehydrogenase 6 (class V))
- Neurog1 (neurogenin 1)
- Fmr1 (fragile X messenger ribonucleoprotein 1)
- Mrpl40 (mitochondrial ribosomal protein L40)
- Chst1 (carbohydrate sulfotransferase 1)
- Zfp949 (zinc finger protein 949)

Predicted targets, score 90 to 100 (7):
Ankfy1, Cldnd1, Eif2s3y, Gata4, Ide, Sec24a, Zfp709l1
